Organism: Vibrio natriegens ATCC 14048
Source: iModulonDB, dataset precise104
Method: independent component analysis of an RNA expression compendium
Expression variance explained: 2.29%

Member genes:
- PN96_RS20665: DUF1800 domain-containing protein [Function unknown]
- galU (PN96_RS00295): UTP--glucose-1-phosphate uridylyltransferase GalU [Cell wall/membrane/envelope biogenesis]
- QstR (PN96_RS00300): LuxR C-terminal-related transcriptional regulator [Transcription]
- PN96_RS03995: calcium-binding protein [Secondary metabolites biosynthesis, transport, and catabolism]
- PN96_RS05385: aldehyde dehydrogenase [Energy production and conversion]
- PN96_RS05965: DUF3306 domain-containing protein [Function unknown]
- PN96_RS05970: DUF3305 domain-containing protein [Function unknown]
- cysC (PN96_RS11975): adenylyl-sulfate kinase [Nucleotide transport and metabolism]
- PN96_RS11980: SLC13 family permease [Inorganic ion transport and metabolism]
- cysN (PN96_RS11985): sulfate adenylyltransferase subunit CysN [Coenzyme transport and metabolism]
- cysD (PN96_RS11990): sulfate adenylyltransferase subunit CysD [Coenzyme transport and metabolism]
- comM (PN96_RS13655): YifB family Mg chelatase-like AAA ATPase [Post-translational modification, protein turnover, and chaperones]
- PN96_RS15190: undecaprenyl-phosphate glucose phosphotransferase
- PN96_RS15195: outer membrane beta-barrel protein [Function unknown]
- PN96_RS15200: polysaccharide export protein [Cell wall/membrane/envelope biogenesis]
- PN96_RS15205: polysaccharide biosynthesis tyrosine autokinase [Cell cycle control, cell division, chromosome partitioning]
- PN96_RS15210: putative capsular polysaccharide synthesis family protein [Function unknown]
- PN96_RS15215: glycosyltransferase [Cell wall/membrane/envelope biogenesis]
- PN96_RS15220: O-antigen ligase family protein [Function unknown]
- PN96_RS15225: putative capsular polysaccharide synthesis family protein [Function unknown]
- PN96_RS15230: glycosyltransferase [Cell wall/membrane/envelope biogenesis]
- PN96_RS15235: oligosaccharide flippase family protein [Function unknown]
- PN96_RS15240: VanZ family protein [Function unknown]
- yqfB (PN96_RS15245): N(4)-acetylcytidine aminohydrolase [Function unknown]
- PN96_RS15340: mechanosensitive ion channel family protein [Cell wall/membrane/envelope biogenesis]
- PN96_RS15345: HlyD family type I secretion periplasmic adaptor subunit [Cell wall/membrane/envelope biogenesis]
- PN96_RS15350: type I secretion system permease/ATPase [Defense mechanisms]
- PN96_RS15355: calcium-binding protein [Secondary metabolites biosynthesis, transport, and catabolism]
- PN96_RS15360: LuxR C-terminal-related transcriptional regulator [Transcription]
- PN96_RS15365: LuxR C-terminal-related transcriptional regulator [Transcription]
- nagB (PN96_RS16595): glucosamine-6-phosphate deaminase [Carbohydrate transport and metabolism]
- PN96_RS19945: EAL domain-containing protein [Signal transduction mechanisms]
- PN96_RS20660: DUF1501 domain-containing protein [Function unknown]
- PN96_RS20910: diguanylate cyclase [Signal transduction mechanisms]
- PN96_RS23045: hypothetical protein

iModulon: Biofilm iModulon
Function: Biofilm formation
Category: Structural components
